Organism: Drosophila melanogaster
Source: Alliance of Genome Resources disease annotations
Evidence codes: IEA electronic annotation

Associated genes (1):
- 7B2 (7B2): implicated via orthology, IEA based on Scg5 (Mmu)

Disease: pituitary-dependent Cushing's disease
A disease of the PITUITARY GLAND characterized by the excess amount of ADRENOCORTICOTROPIC HORMONE secreted. This leads to hypersecretion of cortisol (HYDROCORTISONE) by the ADRENAL GLANDS resulting in CUSHING SYNDROME.
Identifier: DOID:3946
Synonyms: Cushing disease; inappropriate ACTH secretion syndrome; Inappropriate Adrenocorticotropic Hormone Secretion; overproduction of ACTH; Pituitary ACTH Hypersecretion; Pituitary Cushing Disease
Parent terms: is a hyperpituitarism
